Short transient receptor potential channel 2 (TRPC2)
Therapeutic Target Database, literature-reported target

Gene: TRPC2
Synonyms: Uncharacterized protein
Class: Transient receptor potential catioin channel
Function: Has calcium channel activity.

Drugs by highest clinical status
Investigative: SAG (activator); OAG (activator); 2-APB (blocker (channel blocker))
